# liver carcinoma

Organism: Homo sapiens
Source: Rat Genome Database disease ontology annotations
Further genes annotated only to more specific terms: 5415
Evidence codes: IAGP association of genotype and phenotype; IEP expression pattern; ISO sequence orthology

A liver cancer that has material basis in epithelial cells.

Genes annotated directly (8):
- ATP7B (ATPase copper transporting beta): ISO PMID:11509115
- DDR2 (discoidin domain receptor tyrosine kinase 2): ameliorates, ISO PMID:24293323
- HMBS (hydroxymethylbilane synthase): sexual dimorphism, ISO PMID:1781034
- HRAS (HRas proto-oncogene, GTPase): ISO PMID:3345576
- IL10 (interleukin 10): IAGP PMID:28763918
- NRAS (NRAS proto-oncogene, GTPase): IEP PMID:3018923
- PDCD10 (programmed cell death 10): IEP PMID:32186778
- TERT (telomerase reverse transcriptase): IAGP from ClinVar PMID:23348503

Identifier: DOID:686
Parent terms: is a carcinoma; is a liver cancer
Child terms with annotated genes: hepatocellular carcinoma (5421)
